Set: TG(20:3n6/15:0/20:4(8Z,11Z,14Z,17Z))
Species: Homo sapiens
Database: Harmonizome dataset HMDB Metabolites of Enzymes
Link: http://www.hmdb.ca/metabolites/HMDB53672
Set type: metabolite
Association: protein-metabolite associations by manual literature curation
Measurement: association by literature curation

Genes (34):
- DGAT2 (diacylglycerol O-acyltransferase 2)
- PNLIP (pancreatic lipase)
- APOA5 (apolipoprotein A5)
- PNLIPRP1 (pancreatic lipase related protein 1)
- MOGAT3 (monoacylglycerol O-acyltransferase 3)
- PNPLA3 (patatin like domain 3, 1-acylglycerol-3-phosphate O-acyltransferase)
- LIPC (lipase C, hepatic type)
- CD36 (CD36 molecule (CD36 blood group))
- MOGAT1 (monoacylglycerol O-acyltransferase 1)
- PLB1 (phospholipase B1)
- CETP (cholesteryl ester transfer protein)
- APOA4 (apolipoprotein A4)
- CES1 (carboxylesterase 1)
- LPL (lipoprotein lipase)
- P4HB (prolyl 4-hydroxylase subunit beta)
- PNPLA4 (patatin like domain 4, phospholipase and triacylglycerol lipase)
- APOB (apolipoprotein B)
- PNLIPRP2 (pancreatic lipase related protein 2 (gene/pseudogene))
- CPT1A (carnitine palmitoyltransferase 1A)
- LIPG (lipase G, endothelial type)
- MOGAT2 (monoacylglycerol O-acyltransferase 2)
- MGLL (monoglyceride lipase)
- LIPA (lipase A, lysosomal acid type)
- MTTP (microsomal triglyceride transfer protein)
- LIPE (lipase E, hormone sensitive type)
- CPT1B (carnitine palmitoyltransferase 1B)
- APOA1 (apolipoprotein A1)
- SLC27A1 (solute carrier family 27 member 1)
- CEL (carboxyl ester lipase)
- APOC3 (apolipoprotein C3)
- LIPF (lipase F, gastric type)
- CPT2 (carnitine palmitoyltransferase 2)
- DGAT1 (diacylglycerol O-acyltransferase 1)
- APOE (apolipoprotein E)
